# transcription regulator inhibitor activity

Organism: Gallus gallus
Source: Gene Ontology annotations
Aspect: molecular function
Evidence codes: IBA biological aspect of ancestor; IEA electronic annotation

A molecular function regulator that inhibits the activity of a transcription regulator via direct binding and/or post-translational modification.

Genes annotated directly (2):
- SMAD6 (SMAD family member 6): enables, IBA; IEA
- SNIP1 (Smad nuclear interacting protein 1): enables, IBA; IEA

Genes annotated directly: enables, IBA (7):
SMAD7, PIAS3, PIAS4, A0A8V0YP46, SMAD7B, LOC112530287, TSC22D4

Genes annotated directly: enables, IEA (16):
- A0A8V0XAB0
- DACT1 (dishevelled binding antagonist of beta catenin 1)
- DNAJB1 (DnaJ heat shock protein family (Hsp40) member B1)
- HEXIM1 (hexamethylene bisacetamide inducible 1)
- ID2 (inhibitor of DNA binding 2, HLH protein)
- LYAR (Ly1 antibody reactive)
- NCOA2 (nuclear receptor coactivator 2)
- NKX3-1 (NK3 homeobox 1)
- NR0B2 (nuclear receptor subfamily 0 group B member 2)
- PKD1 (polycystin 1, transient receptor potential channel interacting)
- PURA (purine rich element binding protein A)
- SIN3A (SIN3 transcription regulator family member A)
- SIRT1 (sirtuin 1)
- TAF3 (TATA-box binding protein associated factor 3)
- TRIB1 (tribbles pseudokinase 1)
- ZNF451 (zinc finger protein 451)

Identifier: GO:0140416
Parent terms: is a molecular function inhibitor activity
